# ZNF705G (zinc finger protein 705G)

Organism: Homo sapiens
Source: ChEA3 tissue library, muscle
Content: genes co-expressed with the factor in samples of this tissue

Co-expressed genes (300):
PRSS58 ZNF705A ZNF705EP ZNF705D C1DP2 KLF18 ZSCAN5C PRR23D2 NUP58P1 PRR23D1 NLRP4 FRG2 AL008723.1 FAM90A27P ZSCAN5DP RP11-440D17.5 DEFB119 AC073135.3 USP29 ZSCAN4 SRSF8 B3GALNT2P1 C1DP3 NT5C1B PNP
RP11-60C6.8 RP11-366M4.14 TRIM51CP RP11-366M4.19 TRIM51 FRG2B RP11-123G9.1 FAM90A28P ZNF217 RP11-366M4.8 RFPL1 TRIM43B TRIM64FP TRIM51BP RP11-321E2.13 KHDC1P1 PRAMEF8 DBR1 TRIM43 NT5C1B-RDH14 DNTT PRELID3BP4 PRAMEF36P RFPL4B TRIM64
CTC-360J11.5 TRIM49C TRIM53CP TRIM48 RP11-60C6.5 FAM90A2P RP11-432M8.2 PRAMEF33 PRAMEF26 PRAMEF15 RP11-554D14.4 CTB-25J19.1 TRIM43CP RFPL2 RP11-432M8.17 CCNA1 HNRNPCL2 KHDC1L SLC34A2 PRAMEF9 RPL7P35 ZNF280A CTC-512J14.5 NEUROG2 TPRX1
TRIM51DP TRIM49B ALYREF CLEC17A MBD3L5 STARP1 RBBP6 RP11-432M8.11 PRAMEF20 FAM90A25P PRAMEF25 TRIM51HP HNRNPCL3 FAM90A10 TPRX2 PRAMEF28P KDM4E RP11-432M8.13 RP11-735A19.2 CTD-2325A15.3 KRT19P1 RP11-1217F2.22 GTF2F1 RP11-432M8.8 NXF1
RP11-321E2.11 RP11-60C6.6 PRAMEF14 ZNF296 RP11-265D19.6 AC004870.5 TRIM60 PRAMEF13 PRAMEF6 RP11-257K9.8 TRIM51EP SIAH1 TRIM51G TRIM51FP TRIM53BP PRAMEF5 DUXA RP11-313I2.10 RFPL3S RP11-56P9.11 RP11-506B6.7 SETP21 PRAMEF1 FRG2EP RP11-56P9.4
PRAMEF12 ZSCAN5B PRELID3BP6 EOMES CTD-2132H18.5 LEUTX SSU72L4 MBD3L2 SSU72L5 RP11-321E2.6 DPPA3 PRAMEF17 FAM90A17 TRIM64B AC073135.2 RP1-102E24.6 MAP2K4P1 FRG2C RP11-432M8.9 PRAMEF11 CTC-360J11.6 RP11-435F17.3 ALPG HNRNPCL1 PRAMEF18
KLF17 FOXR1 PRAMEF7 TRIM53AP MBD3L3 PRAMEF10 PRAMEF22 C1DP4 RP11-321E2.5 RP11-707M1.9 ZIM3 ODC1 RP11-360K13.2 NFYA SSU72L2 RP11-72M10.5 SNAI1P1 RP11-107P7.1 ATP5PBP3 RBMXP4 ZNF214 TAF4B ZNHIT6 USP17L2 ZNF679
RP11-471N19.1 RP11-63E5.1 TRIM49D1 ZNF551 RFPL3 TRIM64EP AC009237.4 RP11-10F11.3 RP11-440D17.1 ZNF735 RP11-738O11.9 SPTY2D1 RP11-313I2.7 PRAMEF30P PRAMEF27 DDIAS TFIP11 TRIM49D2 BECN2 RP11-72M10.8 AC084121.17 PRAMEF2 PSPN FAM90A23 RP11-321E2.10
ATP5PBP7 RP11-88I21.1 PRAMEF4 BRDTP1 RP11-351I21.7 SPAG11A SPANXN3 USP17L8 FAM90A12 RP11-219H23.2 INSM1 FRG2FP CKBP1 CTC-287O8.1 PRAMEF32P RP11-1236K1.8 RP11-357K9.2 FAM90A24 BHLHE22 RP11-432M8.3 AL031601.4 RP11-1396O13.13 PRR20C PHB1P11 FAHD2P1
AC018892.8 RP11-432M8.19 TRIM36 APOOP2 PTP4A1 RP11-680E19.2 SNIP1 USP17L7 CTR9 EMBP1 RP11-292I17.1 FAM90A13 KRT8P50 CTB-14A14.2 PRAMEF34P OR2W6P CT476828.11 CT476828.22 OXSR1 FAM218A DUSP21 GAPT CTC-278L1.1 SLC10A4 LIPF
HMGB3P23 MEI4 RP11-466J24.1 PRR20A PRR20B PRR20D PRR20E PRAMEF35P DEFB103A SYNJ1 TRIM49 EEF1A1P36 UBTFL7 H1-6 OR2B6 SSU72L6 TRPC5OS SPMAP2 RP11-1195F20.7 PRELID3BP7 RP11-456P18.2 RP11-163O19.16 UTS2 FBXO33 ARC
TAS2R2 FOXO1B KLHL15 CTAGE11P RP11-365H23.1 UBTFL6 RFPL4A RP11-432M8.12 RP11-72M10.2 UGT2B27P FAM90A7 GPBAR1 DEFB103B UBE2FP1 TRIM64DP RP11-466G12.2 PIGHP1 SRRT SPANXN5 SIRT1 RP1-20I3.3 CTBP2P2 DUXB RP11-569D9.5 MED26
